Organism: Drosophila melanogaster
Source: Alliance of Genome Resources curated wild-type expression

Genes expressed here (11):
- Eh (Eclosion hormone): (pharate adult stage, in situ reporter) PMID:32408174
- Mmp1 (Matrix metalloproteinase 1): (wandering third instar larval stage, RNA in situ) PMID:12530966; (third instar larval stage, in situ reporter) PMID:20152186
- put (punt): (third instar larval stage, in situ reporter) PMID:24385607
- Dad (Daughters against dpp): (third instar larval stage, in situ reporter) PMID:24385607
- tkv (thickveins): (third instar larval stage, in situ reporter) PMID:24385607
- btl (breathless): (third instar larval stage, in situ reporter) PMID:24385607; (adult stage, in situ reporter) PMID:24385607
- dlg1 (discs large 1): (third instar larval stage, immunohistochemistry) PMID:24385607
- CtsL1 (Cathepsin L1): (third instar larval stage, in situ reporter) PMID:26341534
- Mmp2 (Matrix metalloproteinase 2): (third instar larval stage, in situ reporter) PMID:20152186
- Mad (Mothers against dpp): (adult stage, immunohistochemistry) PMID:24385607
- bnl (branchless): (wandering third instar larval stage, in situ reporter) PMID:28502613; (third instar larval stage, in situ reporter) PMID:28502613

Structure: air sac primordium
Primordium of an air sac (a large, air filled sac of the adult tracheal system).
Identifier: FBbt:00007477
Parent terms: is a primordium
Child terms with annotated genes: air sac imaginal tracheoblast (1)
